Organism: Homo sapiens
Source: Harmonizome dataset Allen Brain Atlas Prenatal Human Brain Tissue Gene Expression Profiles
Set type: tissue
Association: gene-tissue associations by differential expression of gene across tissues
Measurement: gene expression by microarray

High expression (1641):
LINC01549, NKX6-3, RGS8, PRR35, OTC, PSORS1C1, NMRK2, SNX18, KRTAP12-1, ABCG4, LINC02909, TXNDC2, OR51G1, FLG, OR4F3, CCR7, GDF2, WNT9B, OR52R1, UQCC4, SPMAP2, DPM3, SNX20, FOXA3, ATP5MF,
DKFZP434A062, OR2F1, ZNF844, NUP188, RTEL1, CC2D1B, DNASE1L2, LCN8, GATC, GFOD2, RRM2B, PET100, TRIM11, GNAO1-AS1, XKRY, MVK, ANKRD13C, SP3, BMI1, JMJD7-PLA2G4B, PGBDF, KHDC3L, CC2D1A, PMS2P2, HSF2BP,
CR2, PMS2P10, KLK9, THNSL1, CEL, ETV2, KIF18B, ANKRD2, UPF2, RAPSN, FCRL2, SPTBN2, LAMTOR4, ANKRD19P, SNHG17, TOR1B, STRA13, TESK2, BEX1, ZFTA, UQCC6, RPS6KA4, BCL7A, ATP4A, TGM1,
LAGE3P1, BTN2A1, EIF3B, DMPK, KCNA6, ZNF382, IL34, SSX5, SCRN3, TTC23L, TMEM213, TBL2, UBE2DNL, PARL, LOC100132304, ZNF718, MAGEE2, ZNF527, LINC01011, NXF2, OR51A7, UGT2A3, ZC3H8, MED31, NXF5,
RINT1, NDUFB1, LRRC3, ZNF833P, GPR173, WFDC11, SLC7A5P2, TCEANC, KLHDC7A, SPANXN5, OR6X1, OR52L1, SMIM11, LOC100289230, ACVR1B, PEBP4, ANKRD33, RPP38-DT, DEFB130A, KRTAP19-7, POLE4, CNOT11, COA6, ZNF285, CCDC163,
FLJ36848, DGAT2L6, ARL16, ATG16L1, SLC26A10P, GJA5, FER1L4, RPS26, ATAD5, GVINP1, OR2J2, KIAA1614, COL26A1, KRTAP1-4, CLDN9, CLDN8, TCFL5, ERCC6L2-AS1, PTGES2-DT, BAK1, RBM46, TREML1, TPRX1, ESRP2, MYO15B,
FAM201A, LOC100128775, MRGPRX4, SLC25A45, REX1BD, CD46, CAPZA3, PPOX, MPP4, JAML, SETD1B, NLRP12, PLA2G4D, NXPE3, UPK3A, ATOSB, FOXH1, LPA, C22orf39, LOC100286895, ZBTB45, WDR97, GPRC5D, RABEP2, MIP,
GDF7, ASB10, SLC49A3, DDX46, VSTM5, SBNO2, PRR15L, OR14A16, RIOX1, OR7C2, CSAD, NUDCD1, PCDHB17P, KCNT2, SOSTDC1, ZNF564, SERP2, ZNF35, CCNL2, ARHGAP15, GET4, TNFSF14, SLC25A42, SLC16A8, PRRT2,
NENF, COMMD5, ZBTB11-AS1, AVL9, GJB1, LINC01530, ITIH4, KRTAP4-11, C11orf71, NUDT13, RMI1, TAS2R10, EFL1, RNF207, ZNF837, GSKIP, UBL5, APOBEC4, SULT1A3, ACTL7A, ATP4B, LRIG2, PCSK4, RNF139, BLOC1S1,
ADAMDEC1, FAM223A, OR7D4, POLR2F, MSL3B, TJAP1, CYP26C1, SLC25A51P1, FLJ37035, FAM219A, CHRNA10, GGTLC1, WTAP, PRSS54, ABHD13, GK5, ANKRD40, COL10A1, TMA7, NBEAL2, BEND3P3, SEPTIN14, TAS2R20, KCNB2, MTNAP1,
IFT20, NUDT2, CNGB1, ZBED5, LAT, SLC26A4, PATE2, LOC642943, TERT, DEFB132, BAG4, PRPF39, LYG1, SERINC4, AADAC, RBM44, AMIGO2, CD8A, SWSAP1, RPP25, PLEKHN1, STXBP2, LOC401131, ROMO1, POP5,
HNRNPH2, OR8B3, CPT1B, VAMP4, MRPL42P5, CLINT1, CHRNG, ZNF134, MAN2A2, CSH1, CPO, STATH, MRNIP, ADAM7, CYP2W1, SYCN, CHPF2, STARD8, STEAP4, ANP32A-IT1, PRM3, GDF5, FAM157A, SNORD14E, PMS2P4,
MT4, HPX, SEC31B, TCL1B, LOC253842, TRPV5, CDK3, ATP5MJ, RANBP9, MDP1, SLC27A3, TAFAZZIN, CDH26, HMGXB3, KRTAP10-8, CDK20, SLC36A2, XKR9, KLHDC2, RPL13AP20, RSKR, OR9Q2, LOC730098, ACER2, P2RY6,
LOC729887, GREM1, LBX2, OR2T34, ZNF793, TNFRSF25, CR1, GLIS3-AS1, ANK2, LCE1F, IAH1, DGCR8, GALNT6, SACK1F, OR1L6, PMS2P5, UQCR11, ZNF584, PMS2P3, KCND1, SIMC1, PCDHB4, WAC-AS1, RAB39A, KLK11,
INHBC, CGB5, LACTBL1, EML3, RAB3A, SFI1, ZBTB46, ASB6, REG4, LARS2, TRIM15, C12orf57, KLHL29, ASTL, RBBP8NL, PRAMEF1, CRYGN, COX6A1, OTOR, PEX3, UNQ6494, SLC5A11, SMIM8, LINC00900, SPANXN2,
PAK1IP1, TOMM6, AMMECR1L, RERGL, MCCC1, BID, EMID1, NHERF4, KRT71, TMEM242, PLA2G12B, FAM194C, CLEC10A, WDR90, KAAG1, MBOAT1, ATP1A4, SLC35G1, HDAC4, CSNK1A1L, SI, HDHD5, KRT80, TIMM8B, ZC3H10,
CHAT, ZNF433, HSF4, GPR157, ZBTB12, FGD2, NHSL3, BRF1, LOC220077, SERPINA10, ZNF606, LYPD4, CYP2A13, PRDM10, CEBPG, RBM5, KRT9, CLPSL1, ARIH2OS, KNG1, DPH7, SLC22A7, TEN1, LOC100272216, SLC23A3,
SELENOH, LOC100129361, ZC3H7A, ODF2L, OR10AD1, TAFA3, SNORA70, PSMG4, KLHL11, H2AB2, PARD6G, SLC2A14, LOC100289143, SNRPD2, TTTY15, DUSP19, ABCC2, SPATA3, BAALC-AS2, CD2, HSD17B12, CES3, SPATA46, IL17REL, LINC02901,
ZNF444, LINGO4, PDIA2, ZNF607, RAB33B, HYCC1, RXFP3, C2orf92, KISS1R, EPSTI1, UGT3A2, IRGM, HYMAI, GNE, RDH13, DPPA2, ZSWIM9, DMRT1, GLDC, LOC645769, ATPSCKMT, SLC26A8, OR5D16, POF1B, OTOP2,
TP53RK, FOXP4, TMEM132A, MGC16025, DCHS2, CCDC166, GPRIN2, LY6D, SLAMF6, PRB3, BROX, FGF7P6, MYL2, LOC399900, ANKRD34B, NR5A2, XCR1, STK16, LOC646870, MIPOL1, USP32P2, MYCNOS, ZNF383, HMSD, PFDN5,
POLR1B, FDCSP, GMIP, ANTKMT, WNT1, PKP1, CFAP20DC, CNNM1, SIRPG, OR4D11, PFDN4, ZNF7, PAX8-AS1, LRP5L, CHMP5, COL4A4, EIF4G3, PLG, ANAPC15, NUBPL, KRTAP6-2, UQCRQ, PCDHA8, TFCP2, ZFP2,
BANF1, RBX1, TEPSIN, TMEM198B, TMEM267, STON2, COA1, KCNG3, TPSAB1, DCUN1D5, UTS2B, VIPR1, TOP3B, ASMTL-AS1, TXK, ATF5, KRTAP20-3, C8orf58, NKAPL, PRDM5, CDC50B, SH2D2A, ASB13, ZCCHC3, ABCA10,
C4BPA, AMH, SLC25A26, SOAT2, LGALS7, DCAF4, PCIF1, CYSLTR2, DPRX, FMC1, GAS8-AS1, KRTAP12-4, ZACN, FANCA, PPID, CLCNKA, A1BG, KRTAP5-6, CRX, UBE2A, RPL23AP64, SPINDOC, COQ8A, KIR2DL1, LCE5A,
ARMCX5, RRP1, TRIM54, GUCY2D, OR2G6, CD300LD-AS1, NPY4R, CUL4A, TYW5, RFESD, CD244, TRAPPC5, MCM3AP, TNNI1, ALPP, MIEF2, AKAP4, PYY, ERMARD, OR6B3, FATE1, TRPV3, YWHAH-AS1, NOBOX, TTC21A,
GJB7, KRTAP12-3, DNAJC19, SMCO2, ZNF776, SLC6A9, OR8K1, CYP1B1-AS1, TRIB3, SEMG2, CCDC167, GBF1, CD24, NPM3, SRPRB, GFM2, EIF5AL1, ADNP2, TEX11, CEACAM6, SLC39A5, GORAB, AGBL2, CGAS, FAM178B,
OR2S2, MRGPRD, TSPAN16, PHF12, KRTAP2-3, CNTN3, UQCC5, CNNM2, CCNQ, ZNF623, ZNF341, PPP2R3C, GOLT1B, THAP10, TNKS2, VN1R5, MRPS33, ASH1L-AS1, COX4I2, CDADC1, HJV, KRTAP20-1, ARHGEF16, IFT43, RNASE13,
TRAPPC10, P2RY10, MAFIP, TMEM160, MRTFA, TMEM80, PTPN14, OR10J5, RNF138, RAD9A, RANBP17, SLC17A9, PRICKLE3, AZGP1, RANBP3L, SPATA31C1, KRTAP10-7, CMTM2, NDC1, MINK1, FMR1NB, MBTPS2, DUSP29, CTAG1B, PRSS36,
LDHAL6A, ZNF45, TAS2R31, CES4A, CMTR1, THPO, IGFL2, HMX2, RCVRN, MRPL49, AOC2, MPC2, RPS27, TSTD1, VIT, BMS1P12, ELANE, SLC27A5, SLC22A13, ZNF404, CRTAM, ZFAND2A, MMP12, LRRC8D, VWA5B2,
LY6G6C, GPR31, LINC00471, COQ9, WDR45B, CES1, MRPL52, APTX, THAP5, LOC100128364, PIWIL4, ZNF416, KIAA0087, CRYGS, FUZ, NUDT12, GCK, CTBP2P5, MON1B, TMPRSS7, RHOXF2, XIRP1, STX17-AS1, OR6C76, SERPINB8,
TBCEL, ADAMTSL4, OR11H12, RAB3C, CLIP4, VCX2, ZNF71, CCR10, FAM107B, COMMD3, SLC26A6, RPS6KA3, OR5H6, MAMDC4, PTCRA, PIP5K1P1, LILRA6, SPATA33, SLC25A28, LOC283588, VPS9D1, FAR2P1, KLK4, PLOD1, SBF1P1,
GDPD3, RABGEF1, ANGPTL8, HERC2P4, WFS1, MSL3, EXD3, RPL17, NPCDR1, SRSF10, PACRGL, TIGD3, PCDHGA8, ODF1, SLCO1B7, C9orf163, LGI4, NFE2L3P2, CYP11B2, LOC731157, LOC729652, ACCSL, CYP3A43, VCX, MOSPD3,
COX8C, RHOB, DOK7, CCDC85B, BET1L, LIMS3, F2RL3, RPL39L, KLHDC7B, MED7, AMDHD2, LINC00305, SCP2D1-AS1, NEDD8, TBC1D15, GREB1, FAM228A, ADAM8, NDUFA2, ZBED2, XAB2, CYP2D6, EVI5L, TINAG, CHMP4A,
ADGRF1, PAX1, MRPL41, WNT3A, TMPRSS6, IFNAR1, ARL9, DNHD1, ESPNL, SERF1B, SMIM12, COPS9, TTC33, RHBDD3, GOLGA6C, SCGB1D4, GPR15LG, BORCS8, TMIE, LINC00239, MRPS12, CLDN22, CCR6, LOC100286946, CLDND2,
CLUHP3, TMEM105, ARPC3P3, SCGB2A2, LINC01096, PCED1A, GGT3P, KRTAP4-12, LOC554207, LOC100287049, SPRR4, ANKAR, GEMIN8P4, PAXIP1-DT, C2CD4A, NMUR2, H1-8, ATP2A1, FLAD1, SLC13A3, LCN15, C8orf44, KIF12, SLC36A3, RPL34-DT,
MAB21L2, TP53TG5, FAM229B, MRPS24, RNF187, HAAO, ZNF702P, MAB21L4, PTRHD1, KCNK5, TMC1, ADAMTS7P3, TSPO2, OR2K2, ATP5MC1, FAM228B, DNAH5, TMCC3, STGC3, NHLRC1, MUC2, MPL, WNT16, OTUD3, TMEM208,
C11orf16, ERLEC1P1, LNX2, FFAR1, ZNF517, ANAPC4, OR1L4, PRADC1, RHEB, USO1, XRCC6P5, KIF16B, MYH8, RGPD1, SLC38A9, LGALS7B, CEP78, IL2RG, LOC100131315, PAM16, SSR4P1, CYB5D1, TBKBP1, IL7, LRP1B,
LSM1, AREG, RNU12-2P, INF2, LSM7, MRPL46, F11, NOS2, OR56B1, DYNC1H1, LIN28A, PDSS2, MED19, R3HDML, GRPR, RNFT1, ACE2, FGF4, LOC728175, PRSS58, OR51M1, ANO3, STIMATE, PCDHB14, MRGPRE,
CLCN2, CFP, TIMM13, DNAJB2, FIS1, TAB1, ACSM2B, LOC642929, PTH2, MAGEA12, VGLL2, LOC155060, SPTLC3, GUCY2C, LOC100289361, OR7D2, WDR12, ATP5MC1P5, DLL3, MYRIP, PCYOX1L, LINC00334, FAM25C, ZNF81, GPR151,
TMEM183A, TMSB4Y, SHISA7, WASH7P, RPGRIP1L, FAM161B, DYNC2I1, HES7, LOC729973, MATN4, UNC13D, ZNF692, DKFZP434F142, OR6C65, FLVCR1, CCDC78, LINC02875, PLA2G10, PDX1, MAGEA1, CXCR3, LALBA, SLC16A2, PRRX2, PRKCZ,
MEF2D, OR8H2, SPDYE3, SPACA6, FKBP6, KPNA4, CD300LB, CCNQP1, DNASE1L3, ZNF57, KREMEN2, OR10A6, MICALL2, OPRK1, SLC25A40, PLGLB1, OR52B6, ARRB2, ARID3C, ABCC12, PDE3A, PGBD2, NME3, TMEM117, PKDREJ,
NKX1-2, ZFR2, PLCH2, AGFG1, ZYG11A, TNFSF18, MYO18A, PODXL, MYO1B, ZNF503-AS1, OR1G1, OR2AE1, ALS2CL, RAVER2, ITIH1, ATG2B, PKD1P1, ARHGEF33, VNN1, KYNU, BMX, ABCC8, RPAP1, ANGPT4, MIEN1,
CIMAP1A, NUDT14, SNAI1, LOC100133131, DGKQ, VWA3A, HYAL1, OR10P1, MOGS, LCE2A, RRN3, DBIL5P, FAM163A, MAP7D1, CYP7B1, ADGRG5, TMEM239, ZNF235, CHERP, MIDN, KLK3, HACL1, NAT16, ZSCAN16, RAP2B,
MED26, FAM47A, TULP2, THBS1, SPATA31E1, TTTY13, NDUFAF5, PCDH11X, CORO7, CD164L2, GULP1, TNFRSF13C, SIGIRR, SELENOM, ECHDC1, HIPK2, KRT16P2, CT47B1, PPP1R8, LINC00207, AGXT, GPR107, SULT1C3, LINC01560, NAA15,
CEP164, LOC440934, SCNN1D, AQP7P1, C12orf42, DCAF13P3, PMS2P1, DNAAF9, CDAN1, ST7-OT3, FUT3, SLC1A7, BOLA2, MAGI3, SPINK4, LOC100129616, SOWAHA, TTC9B, RPS6KL1, GFPT2, UBE2F, CSNK1D, TUBA1B, ATG3, SAMD10,
HMHB1, GOLGA2P5, KRTAP27-1, PLA2G1B, IFT172, TSPOAP1, TTLL10, SLC25A34, TXNDC9, MAPKAPK5-AS1, C19orf67, LINC01588, FLJ31715, KRTAP2-1, FBXO24, TBC1D3F, MRPS21, GAFA1, KLK12, DUSP23, SIRPD, TBCA, NANOS3, SBSPON, SERF1A,
MNAT1, NPRL2, DHX34, MAGEB3, BHMT, CCDC102B, MRPL48, ZRANB3, PSMD3, OR7G2, NIP7, UNC45A, GLP2R, ZSCAN10, COL17A1, LINC00626, SYCE1L, CASZ1, GPR179, MRPS28, TDRP, ZNF248, LINC02915, DYNLL2, USH2A,
NOP10, TMEM54, UBE3C, GPR119, SYN1, SSR3, ARPIN, PPEF1, ZNF454, TRAF5, ADAT2, HPF1, CIB3, RHOQP3, JOSD2, TUBB4A, LOC554206, POU2AF2, C19orf44, ORC4, TRABD, ZNF75D, HOXB9, KLF6, PRDM9,
HCFC2, SQSTM1, SPATA22, SUPT6H, KRT4, UHMK1, CRLF1, ERVW-1, EFCAB7, TFAMP1, RABEPK, HOXD8, MRPL2, BCL2L10, FOXN3-AS2, ZNF233, ZNF414, ZNF883, BSND, KLK14, RTBDN, JPH2, CYB561D2, KLF2, ABCC11,
LINC00598, UTY, LOC100130700, ZSCAN30, TMSB10, ATG5, SFMBT1, ZNF138, RAB1B, TMPRSS15, HSPA9, CHRM1, C2orf69, EXTL1, NPVF, ITGA3, TTTY22, TYW2, MRPL36, DBX1, B3GALNT1, VPS41, SAT2, POMC, NR1H3,
OR4D6, TRIM7, RPS26P11, MRGBP, ZBTB49, MYOM2, CREBZF, OXLD1, TIMM10, MSANTD2, LARP1B, MRPS11, RNF181, CD1A, CCNYL1, UGT2B15, SYS1, PCGF1, RPUSD1, CEP57L1, SPATA25, ASMT, HSD17B2, RPS3A, NPTXR,
ZNF552, FOXD2-AS1, CDRT4, LSR, PRAMEF12, FBXO15, ETV7, SIRPB2, GPR82, YPEL1, TMEM74B, MARCHF4, POP7, FAU, PYCR3, LOC100270746, DECR2, ECHDC3, LINC01590, FREM1, CSNK1G3, DOK3, RNASE7, OR10V1, LINC00342,
LRRC52, MATCAP2, SUN1, LOC100132147, CLRN2, TARS2, HLA-DRB1, TMEM214, SEMA6C, WDR17, APOL5, TARBP1, FKRP, EMILIN1, NDUFA11, LOC100132249, RREB1, ALG1L1P, IQCF5, CBFA2T3, HIGD1A, LOC100129434, TMEM151A, TOMM22, TIRAP,
LOC388248, KCNA2, PHF1, CLIC2, SGTB, ALOX15B, SEC22C, GJA9, NOG, ZNF610, SNTN, LSM10, RS1, ZNF347, ZNF775, OMD, RBM8A, SPRYD4, OR6K3, SDS, LGALS8-AS1, NDST2, WDR73, C20orf144, MISO1,
SH3TC2, PRR11, PDCD5, OR5AC2, DTX2P1-UPK3BP1-PMS2P11, ARHGAP42, ZDHHC8, ZNF593, OR2T27, JMY, CCDC86, SLC39A14, OLMALINC, MINDY3, RPL13A, ARPC3, SELENOW, NAV3, TNNT3, NKX3-1, ZNF571, PALM2AKAP2, TREM1, LY6G6F, LPAL2,
ZFP30, ZNF706, UPK3B, LMAN1L, ZNF683, HBQ1, OTOF, DSEL, TRUB1, PMAIP1, SETD4, APLP1, EPM2AIP1, ZNF785, SPATA2L, COL22A1, NOCT, IL27, P2RX2, PSMG3-AS1, SLC66A3, ADAD1, ENTR1P2, ZNF780B, MFSD6L,
OR52H1, IFTAP, TRIAP1, NDUFB7, DHX36, GPALPP1, KANSL2, SANBR, REN, CLCN6, TRMT2A, SFT2D3, NDUFAB1, CCDC154, ELAC1, UBN2, PPM1N, OR10C1, ZNF286A, GNL3, SNX11, HLA-DRB4, LOC100129781, CCDC138, TOX2,
TKTL2, BRI3BP, CD70, KRTAP5-3, ATXN1L, RAB11FIP3, PAFAH1B2, ZNF703, LOC642131, LOC100289350, RHOU, UCHL1, CD177, PI3, USP46, RNF7, RHEX, VRK2, OR6C74, ZNF33A, SEC24B, DUSP21, RGS9BP, ALG1, ZNF829,
OR5V1, FAM86B1, GDF10, COL6A5, ZC3H18, ERO1A, ITGAE, FBXO44, NELFA, PARD6A, METTL24, WNT9A, DPH2, RPL35, ZFP69, SLC16A11, GJA10, OR6W1P, NRROS, AMHR2, CSN3, RPS10P7, GP9, LYZL1, TNNT2,
REG1A, P4HA3, GRAP, LOC728485, CACNA1G, ACBD4, PSMG3, SLED1, ACKR5, GPRIN1, NFAM1, LOC100131564, MAP3K11, LVRN, OR6K6, SPAST, RUNX1-IT1, SMIM1, EZH1, B9D1, CROT, UTP15, MAGEA5P, GSTT2, CDKL4,
PAQR3, GDNF, LOC375196, SNHG12, MCHR2, ITPKA, RASSF7, NFIL3, CFAP100, ST20, DMAC1, LOC100129917, CFAP91, ZFYVE27, DPY19L2P4, SLC10A7, CSTL1, ORMDL1, SLC39A9, SEC14L5, NRAP, TTTY14, AUNIP, FOXD2, SPANXA2-OT1,
DYRK3, TTC31, AGAP11, RPS16, USP49, LINC00421, PRRT4, CEBPE, CD300E, LLGL2, AJM1, SUPT5H, NR2C2AP, PDXDC1, PINLYP, SNRPD2P1, CBX6, NR1H4, OPTC, CT47A3, IL27RA, KRTAP13-4, PDS5B, RTL10, KLRB1,
REDIC1, STAU1, EEF1AKMT2, PCDHGA9, MYRF-AS1, SPATA31D3, TPR, SKOR1, THAP7, NTN3, DYDC2, ZNF565, CIMIP5, PRRG2, NEBL, MRPL54, TP53TG3, PUS7, CHCHD5, COL24A1, NUDT17, TRAPPC13, ELMOD3, OR52W1, LOC728637,
VRK1, EEF1B2, NRL, PLA2G2E, RPL24, CMBL, APOA1, NFU1, VAX2, ARHGAP27, SRD5A2, MOCS2, DAAM2, CRISP1, SLC35E4, LINC01559, MYLK2, OR5T2, INTS15, SNHG10, TAS2R60, DNASE1L1, GPATCH4, TCEAL8, SLC5A5,
MAFG-AS1, RNF151, SRRM2, HAUS2, PAPPA2, PECR, HHATL, TMEM14B, TRAPPC2B, TDRD7, LINC01260, RPP21, FAM204A, ADRB1, NBPF7P, WASH2P, FGD4, POLR3E, CHCHD2P6, CGN, CASC2, TEKT5, CAPZA1, TMOD2, OR51Q1,
SNORD22, PCDHGC5, EFR3B, SOX15, EPHA7, BAD, FOXI2, ATP2B2, CSHL1, R3HDM4, FABP1, GIPC1, PYDC1, SSTR4, VPS13C, TMEM256, CCDC144A, DNM1P35, FMOD, SPATA6L, PHPT1, MKRN2, IL22RA1, GNRHR, PRF1,
MEG3, TAAR2, LOC727916, SLC4A5, ZNF781, NKX2-5, HAX1, ZNF766, ALX1, ZNF212, RPS14, ZBED8, SLFN14, ZMYM6, RARS1, MTERF4

Gene list: inner CP in temporal polar cortex
